Organism: Homo sapiens
Source: ChEA3 tissue library, lung
Content: genes co-expressed with the factor in samples of this tissue

Co-expressed genes (300):
CST8, IRGC, GOLGA2P6, SLC25A5P9, CBX1P5, DUTP4, KLF8P1, IGKV3OR22-2, AC110754.3, RP11-51E20.1, AC115115.4, OR4K5, MEP1AP4, DMRTB1, RP11-959F10.5, RP5-964H19.2, BOD1L2, KYNUP3, RP11-558F24.2, RPL6P21, RP1-131F15.2, ACTG1P16, EPO, RPL29P2, SLC29A4P1,
CENPUP2, FAM197Y9, MTND5P28, AC140725.8, AC006987.6, RPL23AP22, LCE1B, POU5F1P5, RP11-527L4.9, LMX1A, SERPINE3, ZNF705D, TECTB, CH507-42P11.1, AF165138.7, AC092638.2, SRRM3, RPS6P21, REXO1L6P, GOLGA8S, GJA1P1, RP11-638L3.4, IPO8P1, LRRC63, NRBF2P4,
AC013470.8, CACNG3, AC002310.17, PRR9, GAN, RBMY2FP, ERLIN2, KLF15, SPRR2E, CRB1, CHRNA4, AICDA, LCNL1, ANKRD20A7P, OR8B5P, LMOD2, ADCYAP1R1, RP5-928E24.4, ABHD17AP6, ENTPD8, ASTN1, AC004019.10, RP11-329N22.2, ZIC1, GRID2,
MAFA, ARK2C, GDF7, OR7E148P, ADAM20P1, IBA57, UBE3D, PGAM1P11, HS3ST3B1, SHC1P2, CSPG5, SSX5, PROSER3, FAM110D, AKR1C8, NTNG2, GAD2, SPINK13, GRIA4, AC007040.11, UCN3, CFHR3, RP11-5A19.5, RASA4B, RIPPLY3,
ADPRHL1, RUNDC3B, IFNL3P1, RPS26P47, RP11-350E12.5, PPIAP19, STAR, RP11-722G7.1, NUTM2G, SKIDA1, TBR1, FAM181B, CDHR2, GPT, ZNF688, SPMIP5, CCDC121, ASGR1, RBBP8P1, SUMO2P17, ANKRD34A, RP11-123C21.2, RPL37AP1, ZNF285, NOVA1,
TRMT9B, DPF1, POM121L9P, PCBD2, ADAMTS18, MIR9-1HG, SLITRK3, CYP3A4, CICP27, FOXI2, FIS1, SLITRK2, RP1-296G17.3, GARNL3, CRIPT, PAK5, ADRB1, KCNK10, RP11-766F14.2, PLA2G3, CTD-2062F14.2, SYCP3, SCLY, RP11-12A20.7, POU3F2,
WSCD2, FAM171A2, AP1S3, UBTFL11, SYT12, AC074141.3, ZNF492, RND2, AFMID, MOBP, FANCD2, FOXB1, KB-1980E6.2, RPS2P45, AC002429.5, AFF2, NPM2, ATP8A2, DLX6, RP11-350G24.2, HAUS2, CELF5, ALG14, JAKMIP2, CCDC192,
ZNF284, FOXD2, PSD4, STRN3, MAS1, SLC5A5, MSX1, CDH4, DLG2, NPB, CASKIN1, FRMPD3, PPIAL4G, MEIOC, SALL4, WBP11P1, LAMB4, RP11-324H7.1, TMPRSS11B, CNGA1, CDK4P1, DNAJB5P1, CFAP251, CSRP3, HOXC8,
MNX1, TLCD2, BCRP2, HMX1, ATP2B2, PROCA1, BEGAIN, DSTNP1, RP11-69H7.2, PGLYRP2, RP11-333E13.4, RP11-1348G14.1, OPRK1, RP11-252A24.2, GABRA4, AQR, TMEM41A, FAM180B, ACKR2, LILRA5, NPFFR1, AC079753.4, KRTAP4-16, ZNF414, USP27X,
RPL7P41, RP11-628J14.1, PCK1, GSG1L, TCEANC, C2orf68, CRX, BCL10, NDE1P2, AC008686.1, IPO5P1, OSTM1, CORIN, CACNA1E, KDM8, TFAP2B, LGI1, AC069368.3, CARMIL3, GPR63, VWA5B2, ZSWIM5, KDM3B, PEAK3, PXYLP1,
PHACTR4, RP11-503N18.5, KCTD6, SRARP, PAX6, SLC25A48, RP1-34L19.1, KCTD16, CXXC4, MSI1, TEX2, CYP4A11, PMEL, TMC1, ABC7-42418200C9.1, KRT28, COL2A1, GCKR, RNASE10, ZNF286B, ABCC13, SLC12A5, RNF150, SYT2, PSG6,
ZNF19, CHRNA5, DCAKD, NXPH3, SCML2, HS3ST4, FUT2, LHX9, AC083899.1, AC004386.4, RPLP0P2, TEDDM1, DLX3, ETV3, SKA1, RBP7, RP11-15G8.1, HNF4A, RP3-393P12.1, CCNDBP1, CLEC17A, RTEL1P1, AGBL2, ANO5, CLSPN

Transcription factor: PAX2 (paired box 2)
